Organism: Homo sapiens
Source: Harmonizome dataset GeneRIF Biological Term Annotations
Set type: biological term
Association: gene-biological term associations from literature-supported statements describing functions of genes
Measurement: association by literature curation

Genes (467):
CASR, CCND1, TMSB10, SSTR2, MAP4K4, CYP4F11, GCK, VCAM1, ITGA1, ZMYND11, RARB, EDN1, RHOB, OPRK1, PLK3, RAPGEF3, MAP2K2, BID, DKK1, SH3RF1, APOB, VHL, HDAC3, HIPK2, KRAS,
BMF, PRKCA, PGR, CDK1, TNIK, PRKACA, SP1, NOX3, MMP14, CASP3, BMP2, RACK1, BCL2L1, ILK, MAP2K1, ATF2, MAPK8IP3, IL15, CDKN2A, WDR62, ATXN1, GSTA1, SMPD2, STMN2, TLR4,
KLF2, RECK, ZNF148, NMI, HGF, MAD2L2, DUSP4, LY96, MAP3K11, CLECL1, NLRP3, BIRC3, ABL1, ITGB1, MAP3K20, TRAF4, HIF1A, PTTG1, IL17A, ANXA1, PES1, SHBG, IL31RA, MUC5AC, HSPA4,
ZBTB17, BBC3, CTTN, TNFRSF10A, HSPA1B, SPP1, SNAI2, CCDC134, ANGPT1, MAPK3, CHUK, HRH1, MAPK10, CCN4, GADD45G, SIAH1, AGT, CARD11, NOTCH1, ATF3, ZFP36, SPAG9, SIRT1, PRKAB1, HSP90AA1,
SAA1, GNAS, CCDC88C, EIF2AK2, HBEGF, BCL2L11, IRS1, SPOP, PRKCE, BMP4, MMP13, IL1B, CPT1A, CD40, RETN, ATF1, DEFB4A, MYD88, GSTP1, MARVELD2, TGFB1, STAT6, SH3BP5, PTK2, PTGS2,
PDCD1LG2, EGF, CCNA1, NTRK2, PTH, MUC2, AKT1, ADIPOQ, CREG1, PIK3CA, STMN1, BCL2, TRAF3IP3, AIMP1, RAC1, TNFSF14, PEBP4, PTPN6, MAP1LC3A, GAS6, FBXW7, RIOX2, CD274, CDKN1A, EFNB1,
MYOC, PRKD1, TCF7L2, CYLD, TYROBP, PIK3CG, KIR2DS2, SOD2, SOD1, SFTPC, STAT3, PHLPP1, CSNK2A1, CCL2, HSPA1A, PTK2B, BAG3, ALK, FPR2, ID1, FLNB, CD86, STK24, ENPP2, IL24,
PTPN2, IGF1, MMP3, DCP1A, IL1A, NPM1, MAP2K3, IRF3, RARA, TP53, SYK, CBLB, DUSP1, JAK2, CTSK, IL15RA, FOXO4, COL1A1, PRKCB, TTK, STMN3, ADM, JUN, WWOX, ACVRL1,
ATN1, TRIO, DVL1, AXIN1, TNN, GRIPAP1, GSK3B, PHLPP2, CTSV, ATP6V0C, ITGA3, CDH1, MAP3K5, SHC1, DAPK1, ROCK1, HNF4A, RAF1, AKT2, LRP1, TNFSF10, YAP1, EGFR, TFAP4, CTNNA1,
RELA, FGF2, PLA2G4A, IL10, RFX1, MIF, PDGFA, MTOR, PF4, ALOX5, RHOU, KDR, NCOR1, PAK1, HRAS, ZDHHC17, IL22, ANKH, FGFR4, CCNB1, SRC, RAP1A, GNA12, CREBBP, SOCS3,
KCNN4, NOX1, CBL, KRT14, IFN1@, ARR3, E2F1, CYBB, PRKG2, MSN, MMP1, PLSCR1, TRAF2, XBP1, MAPK8IP1, MSH2, AGER, DUSP10, NFE2L2, PIN1, TRAP1, TRAF7, WNT5A, MST1, CAV1,
FOXO1, MUC8, TMEM8B, IL6, NTRK1, F2R, LAIR1, SESN2, TSLP, CD36, ATP1A1, CXCL1, MMP26, IGFBP6, GJA1, EPHA2, PTEN, MC4R, FAS, ADAMTS2, BRAF, TGM2, DAXX, F3, PRAM1,
MAP2K4, MMP2, MAP2K7, RNASEL, SUMO1, PDCD1, F2RL1, MIR155HG, MAPK8, ABCG2, SEPTIN9, GADD45B, CLDN2, MAP3K1, MVP, CXCL8, BAX, IFNA1, OPRM1, CCN2, CCL15, EPAS1, FGF7, MAP3K10, ATM,
SERPINE1, RALA, ANGPT2, VRK2, CCN3, NGFR, NOX4, HSF1, SERPINF1, OCLN, BACH1, IL27, LAMA1, NR2C2, MCL1, SMPD1, ABCB1, TNFRSF1B, BIRC2, SMAD1, STAT1, MAP3K7, VEGFA, TEK, GCLC,
IRF1, PRKCH, TLR2, FOXO3, PTGIR, TRAF6, SELE, VRK1, NAMPT, AR, APOA1, TNFSF13B, GNAQ, APP, IL18, CD44, ACAT1, INS, CNKSR1, DAB2IP, CFLAR, NELL1, DUSP16, NFKB1, ELK1,
TNFRSF10B, RELB, SFRP1, RAP2A, IL17RD, FTH1, LEP, CARD8, IFIT3, ETS1, FGD1, LDLR, THBD, EXOC4, IDO1, RHOA, PLAU, THBS1, MAP2K6, CCL5, MAPK14, DKK3, GPS2, PIGR, HIPK3,
GPC6, WASF1, EGR1, CD99, UBE2N, MMP9, CD38, TNF, GSK3A, DUSP8, RIPK3, HMOX1, ERN1, SREBF1, MAP3K4, KLF5, OPRL1, SMAD3, RPTOR, CRP, GDF15, PRKCD, MDM2, CCL20, TNFAIP3,
ACKR3, FSCN1, SMTNL2, MAPK9, MAPT, MALT1, TAOK2, HSPA5, ADRA2C, TRAF3, NR3C1, TFPI, SFRP5, DIXDC1, IL25, GIP, NR4A1, NOS3, PXN, MYC, PPP2CA, PIAS1, ICAM1, EIF4ENIF1, BECN1,
CYP27A1, LGALS3BP, MAP3K8, CASP2, DAB2, IFNG, CXCL12, NOS2, RASSF1, CERK, PROCR, TWIST1, PDGFB, FOS, MAPK1, HMGB1, GADD45A

Set: jnk
Catalysis of the reaction: JUN + ATP = JUN phosphate + ADP. This reaction is the phosphorylation and activation of members of the JUN family, a gene family that encodes nuclear transcription factors. (Gene Ontology, GO_0004705)
